PMC9538974-JCB 202111137 TableS3.xlsx-AD16 EX527 Up Genes GO BP-Unnamed 84
Homo sapiens, Enrichr library Rummagene signatures

Study: PMC9538974
Set type: gene sets mined from supplementary tables of open-access papers
Resource: https://rummagene.com/

Labelled up (20):
ATP6V1B2, DDR2, DLC1, EPHB4, GBA1, GFRA1, ITPR1, LRATD1, MECP2, MET, PALLD, PCM1, PKM, PLXNA1, RORA, SEL1L, SH3RF2, SIPA1, WASHC2A, WASHC2C
